Organism: Homo sapiens
Source: Orphanet rare diseases and associated genes

Associated genes (1):
- FGFR2 (fibroblast growth factor receptor 2): disease-causing germline mutation(s), PMID:20301592

Disease: Antley-Bixler syndrome without genital anomaly or disorder of steroidogenesis
Identifier: ORPHA:596008
Parent terms: is a Antley-Bixler syndrome
